# selenide, water dikinase activity

Organism: Danio rerio
Source: Gene Ontology annotations
Aspect: molecular function
Evidence codes: IBA biological aspect of ancestor; IEA electronic annotation; ISS sequence or structural similarity

Catalysis of the reaction: ATP + H2O + hydrogen selenide = AMP + 3 H+ + phosphate + selenophosphorate.

Genes annotated directly (2):
- sephs1 (selenophosphate synthetase 1): enables, IEA; ISS; IBA
- sephs3 (selenophosphate synthetase 3): enables, IEA; ISS; IBA

Identifier: GO:0004756
Synonyms: selenophosphate synthase activity
Parent terms: is a kinase activity; is a phosphotransferase activity, paired acceptors
